PRDM8 (PR/SET domain 8)
Homo sapiens, DoRothEA, low-confidence levels D and E

Confidence scale: A (highest, curated) to E (lowest, predicted from motifs or co-expression)

Confidence E, positive mode of regulation (350):
ABCA6, ABI3BP, ACKR2, ADAM19, ADAM33, ADAM8, ADAMTSL4, ADARB1, ADCY2, ADCY5, ADCYAP1R1, ADGRA2, AEBP1, AFF3, AKT3, AMPD3, ANKS1A, ANTXR2, ANXA6, AP1S2, APBB1, ARHGAP6, ARHGEF17, ARHGEF25, ARMC9,
ASMTL, ATP8B2, BAIAP2L1, BASP1, BCL2, BHLHE22, BICC1, BMP4, BRD3OS, BRSK1, BTC, C11orf68, C14orf132, C1S, C22orf39, C3orf18, CACNA1C, CACNA2D3, CACNB2, CALHM2, CAMK1, CAMK2G, CBX7, CCDC136, CCDC74A,
CCDC92, CCND2, CD37, CD5, CD81, CD99L2, CDH11, CDS2, CELF2, CFD, CFH, CHD3, CHRDL1, CHST14, CILP, CLIP3, CMA1, CMTM3, CMTM5, CNKSR2, CNRIP1, CNTN1, CNTN3, CNTNAP1, COL14A1,
COL16A1, COL5A2, COL6A1, COL6A2, COL6A3, COLEC12, COX20, CPQ, CRMP1, CTF1, CTSG, CTSK, CYP8B1, CYS1, CZIB, DAPK1, DBN1, DCHS1, DCLK1, DCN, DENND3, DGKB, DIXDC1, DKK3, DNAJC18,
DNM1, DOCK11, DPP6, DRP2, DTX3, DYNC1I1, DZIP1, ECRG4, EFEMP2, EFS, EID2B, EMP3, ENO2, EPHA3, EVC2, FAM229B, FAT4, FBLN1, FBXL7, FBXO17, FERMT2, FGFR1, FGL2, FHL1, FIBIN,
FKBP10, FOXF2, FRY, FXYD1, FXYD6, FZD7, GABBR1, GABPB1, GAS1, GDPD5, GFPT2, GFRA1, GFRA2, GJC2, GLI2, GLT8D2, GNAO1, GNG7, GPR162, GPRASP1, GPRASP2, GRID1, GRIK5, GSDME, GSN,
GUCY1B1, GYPC, HACD4, HAND2, HDAC4, HDAC9, HDC, IDNK, IGSF9B, INPP4A, IRAG1, ISLR, ITGA8, ITGBL1, ITPKB, JAM3, JHY, JPH2, KANK2, KBTBD11, KCNIP3, KCNJ12, KCNK2, KCNMA1, KCTD17,
KHDRBS3, KIAA1614, KIF3C, KIT, KIZ, LAMB2, LHFPL6, LIMS2, LIX1L, LMOD1, LPAR1, LRP3, LRRK2, LRRN4CL, LTBP3, LTBP4, MAGI2, MAMDC2, MAN1A1, MAP1A, MAP3K3, MAP6, MAP7D3, MARVELD1, MAST2,
MFAP2, MMP17, MPDZ, MRGPRF, MTCL1, MXRA8, MYO7A, NACAD, NALCN, NCAM1, NECAB1, NEGR1, NLGN2, NME4, NOVA1, NPR2, NPTXR, NR2F1, NRP2, NRXN3, NTNG2, NUDT10, NXPH3, OLFM1, P3H3,
PABPC5, PAK3, PCDH18, PCDH9, PCDHB10, PDE4DIP, PDGFRA, PDGFRL, PDZD4, PDZRN3, PEAR1, PGGHG, PGM5, PHF19, PIK3CD, PKD1, PKD2, PKN1, PLEKHO1, PLPP7, PLXDC1, PNMA1, PODN, PPM1M, PPP1R3F,
PRICKLE2, PRKCA, PRKD1, PRR16, PSD, PSIP1, PSTPIP1, PTCHD1, PTGES, PTGFR, PTN, PTPRE, QTMAN, RAB34, RAB3IL1, RADIL, RAI2, RASD2, RBFOX3, RBM38, RECK, REEP1, REEP2, RETREG1, RGS9,
RNF146, RNF150, RRAS, RTL5, RUNX1T1, RUNX2, RUSC2, SACS, SCN3B, SCN7A, SCN9A, SEC22C, SEMA3A, SERP2, SERPING1, SETBP1, SFMBT2, SGCE, SHOX2, SIX5, SLC2A10, SLC2A6, SLCO2B1, SLIT2, SLIT3,
SMIM10, SMOC2, SMTN, SOD3, SOX13, SPEG, SSBP2, SSC5D, STAT5B, STAT6, STING1, STUM, SUN2, SYBU, SYDE1, SYNE1, SYT1, SYTL4, TCEAL2, TENM1, TESPA1, TFPI, TIMP2, TLR5, TMEFF2,
TMEM200B, TMEM71, TNFSF12, TNRC6C, TNS2, TNXB, TPM1, TPPP, TPSG1, TRAF1, TRPC1, TSHZ2, TSHZ3, TSPAN18, TSPAN4, TUB, USP11, VIPR2, YPEL4, ZEB1, ZNF25, ZNF32, ZNF438, ZNF660, ZNF853
